# Tietze's syndrome

Organism: Homo sapiens
Source: Alliance of Genome Resources disease annotations
Evidence codes: IAGP association of genotype and phenotype

A cartilage disease that is characterized by localized tenderness and non-suppurative swelling, typically associated with the 2nd or 3rd costal cartilages unilaterally caused by inflammation of one or more of the costal cartilages and that has symptom anterior chest pain.

Associated genes (1):
- MITF (melanocyte inducing transcription factor): implicated, IAGP PMID:10851256

Identifier: DOID:14021
Synonyms: costal chondritis; costalchondritis; costochondral junction syndrome; costochondritis; slipping rib syndrome; Tietze's disease
Parent terms: is a cartilage disease; is a syndrome
